# RP11-999E24.3

Organism: Homo sapiens
Source: miEAA, NPInter mature

microRNAs (3):
hsa-miR-23c hsa-miR-23b-3p hsa-miR-23a-3p
